macrophage activation involved in immune response (GO:0002281)
Homo sapiens, miEAA, GO Annotations indirect mature

microRNAs (119):
hsa-let-7a-5p hsa-let-7b-5p hsa-let-7c-5p hsa-let-7d-5p hsa-let-7e-5p hsa-let-7f-5p hsa-let-7g-5p hsa-let-7i-5p hsa-miR-1224-3p hsa-miR-124-3p hsa-miR-1249-3p hsa-miR-1249-5p hsa-miR-125a-5p hsa-miR-1288-5p hsa-miR-1294 hsa-miR-1343-3p hsa-miR-1468-5p hsa-miR-146a-5p hsa-miR-149-3p hsa-miR-15a-5p hsa-miR-15b-5p hsa-miR-16-5p hsa-miR-181a-5p hsa-miR-181b-2-3p hsa-miR-181b-3p
hsa-miR-186-5p hsa-miR-192-5p hsa-miR-1976 hsa-miR-202-3p hsa-miR-203a-3p hsa-miR-215-5p hsa-miR-22-3p hsa-miR-23a-5p hsa-miR-23b-5p hsa-miR-24-3p hsa-miR-25-3p hsa-miR-26b-5p hsa-miR-27a-3p hsa-miR-29a-3p hsa-miR-29b-3p hsa-miR-3074-5p hsa-miR-3126-5p hsa-miR-3179 hsa-miR-3182 hsa-miR-3194-5p hsa-miR-3199 hsa-miR-32-5p hsa-miR-3202 hsa-miR-331-3p hsa-miR-335-5p
hsa-miR-342-5p hsa-miR-365a-5p hsa-miR-365b-5p hsa-miR-3674 hsa-miR-383-5p hsa-miR-409-3p hsa-miR-425-3p hsa-miR-4279 hsa-miR-4420 hsa-miR-4452 hsa-miR-4458 hsa-miR-4476 hsa-miR-4500 hsa-miR-4643 hsa-miR-4651 hsa-miR-4664-5p hsa-miR-4676-5p hsa-miR-4680-3p hsa-miR-4703-3p hsa-miR-4710 hsa-miR-4717-3p hsa-miR-4722-3p hsa-miR-4728-5p hsa-miR-4740-3p hsa-miR-4766-5p
hsa-miR-4802-3p hsa-miR-486-3p hsa-miR-498-5p hsa-miR-504-5p hsa-miR-5190 hsa-miR-532-5p hsa-miR-542-3p hsa-miR-5589-3p hsa-miR-5683 hsa-miR-575 hsa-miR-608 hsa-miR-615-3p hsa-miR-642a-3p hsa-miR-642b-3p hsa-miR-6717-5p hsa-miR-6726-3p hsa-miR-6727-3p hsa-miR-6732-3p hsa-miR-6737-5p hsa-miR-6742-3p hsa-miR-6746-5p hsa-miR-6747-3p hsa-miR-6747-5p hsa-miR-6771-5p hsa-miR-6778-3p
hsa-miR-6783-3p hsa-miR-6785-5p hsa-miR-6797-5p hsa-miR-6812-5p hsa-miR-6819-5p hsa-miR-6852-5p hsa-miR-6858-3p hsa-miR-6875-3p hsa-miR-6875-5p hsa-miR-6876-5p hsa-miR-6883-5p hsa-miR-6890-5p hsa-miR-7152-5p hsa-miR-8052 hsa-miR-8053 hsa-miR-8065 hsa-miR-939-3p hsa-miR-98-5p hsa-miR-99b-3p
